# peptidyl-serine ADP-deribosylation

Organism: Homo sapiens
Source: Gene Ontology annotations
Aspect: biological process
Evidence codes: IBA biological aspect of ancestor; IDA direct assay; IEA electronic annotation

The removal of ADP-ribose from ADP-ribosylserine.

Genes annotated directly (1):
- ADPRS (ADP-ribosylserine hydrolase): involved in, IDA PMID:28650317; IDA PMID:29234005; IDA PMID:33186521; IBA; 1 more

Identifier: GO:0140290
Parent terms: is a protein de-ADP-ribosylation
